microRNA set: maintenance of protein location
Species: Homo sapiens
Database: miEAA, miRPathDB GO Biological process mature

microRNAs (13):
hsa-miR-1-3p hsa-miR-126-3p hsa-miR-155-5p hsa-miR-222-3p hsa-miR-223-3p hsa-miR-451a hsa-miR-493-3p hsa-miR-517a-3p hsa-miR-517b-3p hsa-miR-517c-3p hsa-miR-6730-3p hsa-miR-92a-3p hsa-miR-92b-3p
